Gene set: ACC3
Species: Homo sapiens
Database: Enrichr library NCI-60 Cancer Cell Lines
Set type: genes highly expressed in a cancer cell line relative to other lines
Resource: http://biogps.org/downloads/

Genes (325):
MARCHF6, AANAT, ABCA2, ABCD2, ACACB, ACP2, ADCY6, AKAP1, ALMS1, ANAPC2, ANKLE2, ANKRD49, AP4S1, AQP3, ASB9, ASPM, ASS1, ATP1B3, AVPI1, B4GALT1, BAG1, BDH2, BIK, BLOC1S1, BMP1,
BMP2, BRD3, BRD9, BRPF1, BTBD3, C3, C4BPA, C4BPB, C8orf33, CACNB2, CAMKK2, CAPN6, CARD14, CASKIN2, CASP9, CBX8, CD46, CD55, CD83, CDHR5, CDK10, CDK5RAP3, CDKN1C, CELF1, CEP57,
CFD, CFH, CGA, CIB2, CLK4, COBL, COL4A3, COL5A3, COL7A1, COQ4, CPB1, CPLANE1, CPS1, CREBZF, CRTC3, CSTF2T, CTH, CUL9, DAZAP2, DCAF8, DDX11, DDX50, DOK4, DOLPP1, DROSHA,
E2F1, EDF1, EED, EFNA1, EIF3M, EIF4B, ENO3, ENOSF1, EPPK1, EPS8L3, ERBB3, ERC1, ERV3-2, EXOC3, FAM13A, FAM149B1, FAM186A, FAM193B, FASTKD3, FBLN1, FBXO11, FBXW2, FEN1, FN3KRP, FNBP4,
FOLR1, FPGS, GABRE, GCHFR, GNAS, GOLGA8A, GOLGA8B, GOLGB1, GOLPH3, GPAA1, GPR45, GRM7, GSTM1, GSTM2, GUCA2B, GUSB, GUSBP3, HDAC6, HEXIM1, HMGN3, HNRNPA1, HOXC10, HS3ST3B1, HYMAI, ICE1,
IL15, IL36G, ILF3, IMPA2, INAVA, INHBB, INSL4, INSL6, INSR, INTS7, ITPR1, KCNJ12, KCNQ1, KHDC4, KIDINS220, KLHDC2, KNTC1, KRT17, KRT36, KRT5, KRTAP2-4, KRTAP4-7, LAMA5, LAMB3, LMAN1L,
LOC100127972, LOC339290, LOC51145, LOC92973, LPCAT1, LRFN4, LRRC31, LUC7L3, LYPD3, MADD, MAML1, MAP7, MAPK11, MAPK1IP1L, MAPKAPK5-AS1, MAT2A, MAU2, MCAM, MECOM, MED17, MEPCE, MICALL2, MNT, MPZL1, MRPS30,
MSL1, MSLN, MTARC1, MUC1, MUC16, MUC3B, MUS81, MXD3, MYO15B, MZF1, NAA80, NAP1L4, NCOR2, NDUFB11, NEMF, NENF, NIPBL, NNT, NPEPL1, NR1H3, NSUN5, NSUN5P1, NSUN5P2, NUDT13, NUDT7,
NUP85, NUP98, OFD1, OGFR, OGT, OLFM1, ONECUT1, OPCML, OR2F2, OSBPL10, PAIP1, PCSK2, PDCD4, PDE1A, PDE8B, PDGFA, PFDN5, PHF21A, PHKA2, PI3, PIK3C2B, PILRB, PLA2G4A, PLAGL1, PLCH2,
PLCL2, PLEKHG3, PLLP, PON1, PPP1R26, PRKAA1, PRKCI, PRP4K, PRPF6, PRSS21, PTDSS2, PTP4A1, RAB40B, RABL6, RBM4B, RBM8A, RECQL5, REG1A, REG1B, REV1, RHBDL1, RHOBTB1, RIBC2, ROBO1, RPL31,
RPL37, RPRM, RPS9, RRM1, RWDD3, RXRA, RYR2, SAR1A, SCCPDH, SCRT1, SEC16A, SELENBP1, SETD2, SH3GL2, SH3PXD2A, SIK1, SIX2, SKP2, SLC11A2, SLC25A16, SLC2A8, SLC8B1, SLPI, SMARCA1, SNAPC4,
SNF8, SPG7, SPINK5, SRSF7, SSR4, SUPT7L, TAC3, TAF1D, TAOK2, TARBP1, TENT4A, TMEM106C, TMEM63A, TMPRSS3, TNNT3, TOB1, TOE1, TOX3, TPP1, TRAF2, TRAF4, TREX1, TRIM29, TRIM45, TSKU,
TTYH1, UBAP2L, ULK1, USH1C, USP34, USP36, USP47, USP53, VAV2, VGLL4, VWA5A, VWF, WDR13, WDR44, ZBED5, ZBED8, ZBTB20, ZBTB35, ZFC3H1, ZFP36L2, ZNF137P, ZNF451, ZNF692, ZSCAN9, ZWINT
